Organism: Rattus norvegicus
Source: Gene Ontology annotations
Aspect: molecular function
Evidence codes: IBA biological aspect of ancestor; IDA direct assay; IEA electronic annotation; ISO sequence orthology; ISS sequence or structural similarity

Genes annotated directly (1):
- Fdxr: enables, IDA PMID:10525147; ISS; IBA; IEA; 1 more

GO term: ferredoxin-NADP+ reductase activity
Catalysis of the reaction: 2 reduced [2Fe-2S]-[ferredoxin] + NADP+ + H+ = 2 oxidized [2Fe-2S]-[ferredoxin] + NADPH.
Identifier: GO:0004324
Synonyms: ferredoxin-NADP reductase activity
Parent terms: is a ferredoxin-[NAD(P)H] reductase activity
